Organism: Candida albicans SC5314
Source: Gene Ontology annotations
Aspect: biological process
Evidence codes: IEA electronic annotation

Genes annotated directly: acts upstream of or within, IEA (4):
- IRA2
- IQG1 (Iqg1p)
- BUD2 (Bud2p)
- TRS33 (Trs33p)

Further genes annotated to more specific terms (3):
TSC2, BEM2, GYP8

GO term: regulation of GTPase activity
Any process that modulates the rate of GTP hydrolysis by a GTPase.
Identifier: GO:0043087
Parent terms: is a regulation of hydrolase activity
Child terms with annotated genes: positive regulation of GTPase activity (3)
